# E2F1 (E2F transcription factor 1)

Organism: Homo sapiens
Source: ChEA3 tissue library, pancreas
Content: genes co-expressed with the factor in samples of this tissue

Co-expressed genes (300):
PKMYT1, ESPL1, KIFC1, TACC3, TEDC2, E2F8, CCNF, MYBL2, NCAPH, WDR62, UHRF1, CDCA5, MCM5, TK1, POLA2, CENPO, CDT1, RAD54L, PLK1, GTSE1, MCM4, MCM2, RACGAP1, NCAPG2, LMNB2,
KIF22, FANCI, MCM3, GINS1, TRIM28, SPAG5, H2AX, KIF24, LIG1, TROAP, INCENP, TICRR, KIF18B, MRGBP, TCF19, IRAK1, TIMELESS, PRC1, TOMM40, ORC1, CDCA8, MTHFD1, KIF2C, FANCG, FOXM1,
HJURP, HASPIN, CHAF1A, VARS1, MCM7, KIF4A, TCOF1, DDX12P, ATAD3A, ZWINT, TPX2, KIF23, HROB, CDC20, DNAAF5, NCAPD2, MCIDAS, DNMT1, MCM10, POLD1, KCTD5, FEN1, PAQR4, NCAPD3, CDCA4,
RAD51, DTL, AURKA, TYMS, SNX8, RUVBL2, CDCA7L, PSRC1, DSCC1, CDC25A, PHF19, ADISSP, IPO4, ALYREF, BUB1B, CKAP2L, ADORA2B, CDC45, FOSL1, CGAS, U2AF2, ARMC6, CCNE1, KIF11, ERFE,
MELK, KIF20A, EIF3B, DSN1, HNRNPAB, ARHGAP11A, NOC2L, SLC25A10, BRME1, EZH2, ACOT7, CIT, SARS2, BIRC5, SIGMAR1, STIL, EXO1, SHCBP1, CEP55, DDIAS, MCM8, EME1, AKT1S1, PA2G4, NCAPG,
TRIP13, BLM, E2F7, RFWD3, CENPA, C11orf68, BUB1, ATAD2, CIP2A, FANCA, TRAIP, GRWD1, FAM53A, SRM, SMC4, ATIC, NRM, PRR11, UBE2M, SUV39H1, KIF18A, FOXD1, CTPS1, SAPCD2, SMPD4,
ANLN, CDC25B, HDGF, HSF2BP, RNASEH2A, RPS6KA4, SPC24, LRRC46, PLK4, CENPI, MEPCE, RUMY1, PKM, CDK1, CABLES2, FASTKD4, NSD2, SLC35F2, LMNB1, MGME1, PRIM2, FIGNL1, TEAD4, DHFR, CDC6,
OSR2, TUBB4B, HSPBP1, DPP3, AXL, ADRM1, MRPL12, RBM42, EIF4G1, NEMP1, WDR4, PRMT5, RRS1, GEN1, ZNF488, CHEK1, TMEM201, NSUN5, KIF14, DRAP1, IQGAP3, POLQ, CEP72, POLE, MKI67,
DHX37, CCNA2, CFL1, UCK2, AHCY, SH2D5, TP73, ARMC7, THOP1, KREMEN2, KNL1, PPP1CA, FJX1, CAD, PPP2R5D, PTBP1, SACK1D, HOXB7, TUBA1C, ORAI1, NUP85, APEX2, RNF26, MCM6, ZBTB12,
RRM2, HPCAL1, OTX1, UBE2S, TBL3, PFAS, DEPDC1, TPD52L2, BCL2L12, WDR76, EIF5A, DBF4B, EMD, FANCE, ZMYND19, POGLUT3, DTYMK, PXN, RMI2, SSRP1, CDCA7, BOP1, COTL1, POC1A, MRTO4,
RFC2, TOP2A, RUMY4, DIAPH3, PACSIN3, ACP7, SNRPB, ERCC6L, CLN6, G6PD, SRSF2, DLGAP5, TMPO, ZIC2, EIF6, POLD2, OVOL3, LPCAT2, STIP1, BYSL, SAE1, ATP5MC1P4, TWNK, ATF5, CKAP2,
CENPH, DDX56, MYBBP1A, AURKB, SPINDOC, AC090505.5, RP11-424C20.2, CENPM, ECT2, PFKP, TCFL5, IL31RA, PPRC1, SART1, TEDC1, RP11-1166P10.1, RP11-496I2.5, TSPAN4, EPOP, ENTREP3, BRCA2, FADD, TUBG1, RUMY2, NUSAP1
